DBP9
Saccharomyces cerevisiae, YeastEnrichr library PPI Hubs BioGRID 2018

Set type: interaction partners of the named gene

Genes (53):
- AKL1 (serine/threonine protein kinase AKL1)
- ATG1 (serine/threonine protein kinase ATG1)
- CDC9 (DNA ligase (ATP) CDC9)
- CMK1 (calmodulin-dependent protein kinase CMK1)
- CMR1 (Cmr1p)
- CRM1 (exportin CRM1)
- DHH1 (DExD/H-box ATP-dependent RNA helicase DHH1)
- DSN1 (MIND complex subunit DSN1)
- EBP2 (Ebp2p)
- GIS2 (mRNA-binding translational activator GIS2)
- HHT1 (histone H3)
- HHT2 (histone H3)
- HMT1 (protein-arginine omega-N methyltransferase HMT1)
- HTA2 (histone H2A)
- MAK11 (Mak11p)
- MAK16 (ribosome biosynthesis protein MAK16)
- MAK21 (RNA-binding ribosome biosynthesis protein MAK21)
- MAK5 (ATP-dependent RNA helicase)
- MMS22 (Mms22p)
- NAB2 (mRNA-binding protein NAB2)
- NOC4 (ribosome biosynthesis protein NOC4)
- NOP15 (rRNA-binding ribosome biosynthesis protein NOP15)
- NOP4 (mRNA-binding ribosome biosynthesis protein NOP4)
- NOP58 (RNA-processing protein NOP58)
- NSA1 (ribosome biosynthesis protein NSA1)
- PHO85 (cyclin-dependent serine/threonine-protein kinase PHO85)
- PRE1 (proteasome core particle subunit beta 4)
- PSE1 (importin PSE1)
- PUF3 (mRNA-binding protein PUF3)
- PUF6 (Puf6p)
- RLP24 (ATPase-activating ribosome biosynthesis protein)
- RLP7 (Rlp7p)
- RPC82 (DNA-directed RNA polymerase III subunit C82)
- RPF2 (rRNA-binding ribosome biosynthesis protein RPF2)
- RRP14 (ribosome biosynthesis protein RRP14)
- RRP5 (Rrp5p)
- RVB1 (RuvB family ATP-dependent DNA helicase pontin)
- RVB2 (RuvB family ATP-dependent DNA helicase reptin)
- SBP1 (Sbp1p)
- SGV1 (cyclin-dependent serine/threonine protein kinase SGV1)
- SKY1 (serine/threonine protein kinase SKY1)
- SMT3 (SUMO family protein SMT3)
- SPT5 (transcription elongation factor SPT5)
- SSA1 (Hsp70 family ATPase SSA1)
- SSB2 (Hsp70 family ATPase SSB2)
- SSF1 (rRNA-binding ribosome biosynthesis protein)
- TOS3 (serine/threonine protein kinase TOS3)
- UBP10 (ubiquitin-specific protease UBP10)
- ULP2 (SUMO protease ULP2)
- URB1 (Urb1p)
- URB2 (ribosome biogenesis protein URB2)
- VAM6 (Vam6p)
- YCK1 (serine/threonine protein kinase YCK1)
